# Hypopituitarism

Organism: Homo sapiens
Source: Harmonizome dataset DISEASES Curated Gene-Disease Association Evidence Scores 2025
Set type: disease
Association: gene-disease associations by integrating evidence from manual literature curation
Measurement: association by literature curation

Diminution or cessation of secretion of one or more hormones from the anterior pituitary gland (including LH; FOLLICLE STIMULATING HORMONE; SOMATOTROPIN; and CORTICOTROPIN). This may result from surgical or radiation ablation, non-secretory PITUITARY NEOPLASMS, metastatic tumors, infarction, PITUITARY APOPLEXY, infiltrative or granulomatous processes, and other conditions.. A condition of diminution or cessation of secretion of one or more hormones from the anterior pituitary gland. This may result from surgical or radiation ablation, non-secretory pituitary neoplasms, metastatic tumors, infarction, pituitary apoplexy, infiltrative or granulomatous processes, and other conditions. (Experimental Factor Ontology, EFO_0001380)

Genes (12):
LHX3, GLI2, GHRHR, SOX2, PROKR2, BTK, OTX2, GH1, POU1F1, HESX1, LHX4, PROP1
